Organism: Homo sapiens
Source: Rat Genome Database disease ontology annotations
Evidence codes: IEP expression pattern; IMP mutant phenotype

Genes annotated directly (2):
- MIR542 (microRNA 542): disease progression, IEP PMID:26286747
- PIK3R1 (phosphoinositide-3-kinase regulatory subunit 1): IMP PMID:26956052 | severity, IEP PMID:26286747

Further genes annotated to more specific terms (200):
ABCB1 AKT1 AKT3 ALK ALOX5AP ANK3 ANKRD36C APC ARID1A ARID1B ARID2 ATOH1 ATRX AURKA BARD1 BCHE BIRC2 BIRC3 BRAF BRCA2 BRD2 BRD3 BRD4 CADM2 CCND1
CCNE1 CD44 CD55 CDK6 CDK9 CDKN2A CHAF1A CHD5 CHD6 CHD7 CHEK2 CIC CREBBP CSNK2B CTCF CTDNEP1 CTNNB1 DBH DDX3X DICER1 DIS3 DNMT1 DNMT3A DOCK8 EHMT1
ELP1 ERBB2 ESR1 ESR2 EWSR1 EZH2 FANCM FAS FBXW7 FGFR1 FGFR3 FLI1 FOXO3 GATA3 GLI2 GNAS GPR161 GPS2 GSTM1 GSTT1 H3C3 HACE1 HAND2 HES1 HEY1
HGF HIC1 HIF1A HLA-DRB1 HRAS IFNB1 IFNG IGF1R IGF2BP1 IL18 IL1B IRS2 ISL1 KAT6A KBTBD4 KDM1B KDM3B KDM4B KDM4C KDM5C KDM6A KIF1B KIT KMT2A KMT2C
KMT2D KRAS L3MBTL2 L3MBTL3 LIN28B LMO1 MAP2K4 MAP2K7 MAX MEN1 MET MGMT MIPEP MIR182 MMP9 MPL MSH6 MT-CO2 MTFP1 MTR MYB MYC MYCL MYCN NF1
NKAIN2 NME1 NNAT NODAL NONO NOTCH2 NRAS NSD1 NSD2 NT5E NTRK1 NTRK2 OTX2 PAK4 PALB2 PDGFRA PECAM1 PHF6 PHOX2B PIK3CA PIK3CG PINK1 PMS2 PON1 PRAME
PRKAR1A PRMT5 PSMD14 PTCH1 PTCH2 PTEN PTPN11 PTPN14 RAC1 RAD21 RAD50 RASSF1 RASSF5 RB1 RBM15 RELA RET S100A10 S100A4 S100A6 SCG5 SCML2 SCNN1A SEMA3B SERPINF1
SKP2 SMARCA4 SMARCE1 SMO SMYD4 SNCG SNRPE STAT3 STRADA SUFU TBR1 TBX2 TERT TH TNF TNFSF10 TP53 TSC1 TSC2 TUBB4A VAV1 WRN YAP1 ZFX ZIC1

Disease: astroblastoma
A malignant astrocytoma that is characterized by tumor cells with characteristics suggestive of an astrocytic origin (positive for GFAP), arranged perivascularly.
Identifier: DOID:7305
Synonyms: astroblastomas; ependymoastrocytoma; ependymoastrocytomas; neuroepithelial neoplasm; neuroepithelial neoplasms; neuroepithelial tumor
Parent terms: is a neuroectodermal tumor; is a malignant astrocytoma; is a Glandular and Epithelial Neoplasms
Child terms with annotated genes: astroblastoma, MN1-altered (1); retinoblastoma (17); Primitive Neuroectodermal Tumors (188); PERITONEAL GLIOMATOSIS (2)
